Set: SR786
Species: Homo sapiens
Database: Harmonizome dataset CCLE Cell Line Gene Expression Profiles
Set type: cell line
Association: gene-cell line associations by differential expression of gene across cell lines
Measurement: gene expression by microarray

High expression (646):
KIR2DL4, ACOT12, CD300C, STX11, ZFYVE28, NCR1, FAN1, LINC02693, ZBTB46, ACAP1, LOC100130111, TSHZ2, MYO1G, LINS1, OR2L13, SEPTIN7P2, ZNF460, ESYT2, INTS10, PRF1, GCNA, NFIL3, GPR65, CSGALNACT2, PHF11,
DPY19L1, GALM, FIGLA, CHSY1, NDST2, FYCO1, ASB14, ARHGEF10, FIGNL1, FAM50B, LINC00520, CARS1, STRIP2, ZNRF1, NR3C1, NIT1, PPCDC, EXOC2, PPP1R10, MCTP2, GZMB, SOS2, SYTL3, MITD1, ERCC6L2,
HLX, NADSYN1, IL26, SMYD3, MTMR7, CYTIP, ZNF80, IL31RA, OLIG3, KIR3DL2, SLC22A1, COL4A3, LOC284561, LOC100506530, CYBC1, TM6SF1, CST7, FRMD4B, PALM2AKAP2, IFNL1, IL1RAP, ATAD2B, ITGAX, PGS1, LOC100506504,
TIPRL, VRK2, ACTR2, GAS1, GPRIN3, RAB3GAP1, ERI1, RASA2, FOSL2, RAET1E, SBNO2, EXOC8, SUPT20H, CD93, MBP, SMG6, TMOD4, H6PD, LINC01588, STAT1, STX8, XPO5, QSOX2, ARHGAP15, LPAL2,
KIR3DL1, DTHD1, ENKUR, TIMP4, VPS8, TUBE1, CSRNP1, NPHP4, SEC31B, MAPK11, TRPC4AP, OR2L2, NEK3, GABPB1, SOCS3, UQCC1, CAMTA2, LOC374443, JOSD1, HECA, RIPK1, XRN2, SH2D2A, TRIP12, LINC00477,
TRAV34, CARD19, GTPBP2, FAM161B, SPG11, IL22RA2, CLEC4F, LY86-AS1, SNIP1, ALK, TNKS2, SNW1, LOC100506834, KIF25, WARS1, MTMR6, LRIF1, MYL12A, ANKRD19P, TMEM260, RCAN2, ZC3H6, TYW5, PDE4D, CYTH4,
FBXO30, STX16, CCNA1, TASOR, NMI, PFKFB3, KBTBD11, LOC647323, ALLC, KIR2DS4, PLD1, FBXL14, CCDC169, IL36R, NOD2, TRAV30, TRIM38, DPP4, ENPP1, IRF5, PCNX1, MAP1LC3B, ZNF410, PDE4DIP, CEP120,
CXXC1P1, RFPL1S, PTPRC, CXCR3, HTRA3, TNFRSF8, MMP20, CMAHP, TLE3, GYG1, JAK3, TMPRSS11D, SQOR, F8, GK, DDX59, STAT3, KRTAP2-4, CAPS2, ARAP2, MTHFD2, CCDC125, PICALM, IER5, RNF146,
CTH, NME9, METRNL, ENOSF1, IL4R, FKSG29, SLC15A4, MAP3K2, TPO, XRRA1, GLUD1, N4BP2L2-IT2, MTMR3, INSIG1, G0S2, SNTG2, CACNA2D3, HDAC4, ACKR5, BMAL1, AGTPBP1, TARS3, HABP4, PABIR3, FMNL1,
LOC100130691, ARL6IP6, RNF213, LY96, NAPSA, OMA1, PPP2R5C, USP32, CELF2, ERC2-IT1, LCP1, GZMA, FASLG, CEP68, ARID5A, GNRH1, UCN, HACE1, COQ10B, SRF, PCNX2, IFI16, SLC26A4, ATE1, IL10,
EIF2S2, WDFY1, C20orf204, IL22, INO80D, SPATA46, TSEN15, TADA2B, LOC401320, ARHGEF6, CACNA2D4, PTPN2, CENPK, PHYKPL, CLU, IL2RA, RHBDD1, UBXN4, CTDP1, RNF157, MARCHF7, LETM2, PPP4R1L, ICOS, CCSER2,
SERPINA1, SIGLECL1, VPS37A, FLOT1, REM2, PTAR1, RAB33A, FLYWCH1, KSR1, SLC5A7, KLHL12, TEX19, EOMES, NCOA2, LOC285768, CDC14B, HCST, METTL4, USP45, RORC, ERMN, MC1R, ERC2, GUCA1B, NIBAN1,
SAMD10, SLC27A2, RPRD1B, ROR2, NCBP3, BIN1, CHST11, JUNB, OGA, NINJ2, TRIM25, CTSL, RACGAP1P1, QTGAL, ARHGAP30, DPY19L1P1, CSNK1E, UTS2B, TNFRSF4, SLC19A2, AAK1, IL2RB, LOC731424, ZNF311, HDC,
GZF1, PIKFYVE, TBC1D31, GPATCH2L, TAS2R38, TJAP1, GPR68, ASCC3, SLC16A14, SLC25A18, HAVCR2, GGNBP2, IFNGR1, POLR2J4, TRAPPC6B, GALNT2, BCL3, KCNJ14, NKG7, FAM107B, STPG1, YIPF1, KATNBL1, ZC3H11A, PYROXD1,
RNF10, VN1R2, LOC100129104, NAA30, SHOC1, NUFIP2, C1RL-AS1, BATF3, TMEM242, PMAIP1, TIGIT, LINC00184, RGL4, SNX20, ANGEL2, DTD1, CCDC82, ZNF621, ZNF333, PPIL3, FURIN, ALPK1, C1orf94, GTSF1L, PPP1R7,
LOC100049716, CASC15, CALHM1, PPP1R15B, CLCA3P, SERINC1, GPR34, SH2D1B, MR1, TAAR9, IRF4, COX19, KIF21B, CLYBL, HCK, ETV6, BLTP3B, IAH1, WDR26, GBP2, PPIEL, LOC388692, GPR132, NPC1, NTPCR,
NHLRC3, BRD1, RNF187, TRIQK, ATXN2L, SMCO4, FAM215A, SLC2A3, IL7, OSM, ZNF81, IL19, COX10, PSTPIP1, SNRNP48, THPO, NCOA1, WDR41, FUT7, ASNS, COL4A4, DMRT1, EFR3B, LOC100128993, POMC,
SNHG32, OR51M1, NUCB2, IFITM2, LRRC52, KIR2DL1, LOC100129935, PHF10, THUMPD1, PLEKHB2, TECPR2, ARL5B, TPRG1, MCL1, TDP1, PSAT1, WFDC6, TRDN, DAPP1, CCR5, SLF2, ARSG, CTSW, ST3GAL1, FOXP2,
PAFAH1B1, SOCS1, KCNJ13, HS3ST3B1, TACC1, PPP4R3B, ZNF678, TRPM8, CDC42SE1, PPP2R5A, CCDC28A, RHOXF1, MTX3, IL23R, ITPRIP, FLOT2, SIRT1, ZBED2, RUBCNL, TTC38, ARGLU1, ANKRD13C, SDE2, NAGS, CLEC4GP1,
MB21D2, TENT5C, LOC155060, FLRT1, ADAMTSL4, ADPRH, CLDND1, DCAF5, KIRREL2, SMIM43, TRMT9B, MGC12916, TTC29, S1PR1, CARD8, FAM89A, TPT1-AS1, RUNX3, RALGAPB, LHX3, GGTLC1, SIPA1L1, SMIM10, ZKSCAN1, TLK2,
CTBS, IRGM, CD226, LOC100270804, RMDN1, SNHG29, LINC00540, DCAF8, TEX29, NOX5, TAF1, CTLA4, MYPN, LOC100130357, MISO1, POPDC1-AS1, DICER1, SOX30, CASP8, PPIL4, FAM135A, ALDH8A1, ITK, CDKN2D, PPP1R3B,
PXT1, ABCC9, TMEM182, LAIR1, NEIL3, ZSWIM6, CCDC62, MYBPC2, ANKAR, AHI1, BLOC1S6, OLAH, COG2, TMC1, HAUS4, SPART, ATF3, PCBP3, SLA, ATP11B, TRPV2, VPS39, ALB, EML5, PTPRN2,
EXOC5, POT1, LRG1, PGAP1, CCDC178, ARNT, PJA2, BCL6, IFNA10, NUF2, NELFCD, OASL, SERPINC1, USP36, CYP20A1, RCOR3, BHLHE40, SCAND3, GRIPAP1, MTR, LILRP2, IRF2, SURF4, UMODL1-AS1, ERO1A,
FAM110B, CAPN14, HUS1B, PAPOLG, KLHL28, TMEM163, ESRRB, R3HDM4, DMC1, DDIT4, CRKL, TTC19, SLC25A12, SLC67A1, LOC283588, CCNDBP1, HIPK2, EPB41L2, SLC12A8, SLC3A2, C6orf62, MEI1, CHAC1, MIDN, CPLX1,
APOL6, RAD9B, SIPA1L2, VWA3B, USP37, RGS2, GPR183, LOC100505564, ATL3, EIF2S1, OGT, HBS1L, IL6R, OR8D1, INHBC, RP1, POPDC3, LOC284080, RNF169, DESI2, EVC2, TAS2R14, IFITM1, HESX1, MAPK6,
TMPRSS3, THEMIS2, CEP152, MIA2, MAP3K20-AS1, PXYLP1, LMBRD1, PRDM4, OTUD1, TPK1, MARCHF10, TRMT6, FGF23, PTP4A1, LOC644794, TJP2, DICER1-AS1, HIPK3, TDRD9, LOC285593, RORB

Low expression (328):
ZMYND19, SMURF2, PTOV1, PSMB5, APEX1, TOMM34, UNG, EIF3B, ZNF45, TRUB2, SLC31A1, ZNF765, ZNF225, ZNF227, IPO4, TMEM203, AGGF1, ZNF551, ZNF226, SMIM2-AS1, CPNE3, SURF6, SQLE, ZNF211, RABL6,
LOC100506083, TBC1D10A, ZNF252P, IDH2, ZNF222, TMEM141, MRRF, UTP3, MIGA2, BCR, BID, NAA10, ZNF416, RBFA, PMPCA, ZNF84, ZNF182, SLC35H1, MLYCD, EI24, PPT2, PTGES2, NEDD8, SPMAP2, HSD17B12,
CSE1L, ZNF776, SFXN2, NR2F6, SELENON, CLIP2, MARCKSL1, MRPL1, NME1, WDR77, ZNF700, ZNF260, CTTNBP2, PRMT5, ZNF304, JADE3, GATB, COA4, ZNF875, HHLA2, MCCC1, URM1, SPAG16, TUBA1C, ARRDC1,
RRAS2, ZBTB4, DOLK, TMEM54, ZNF567, ZNF566, ZSCAN5A, ATPAF1, PHGDH, EVI5, TUBB4B, TTYH3, BLVRA, YWHAB, RABEPK, CCT5, BOD1, TPRN, ZNF136, TIMM21, SMAD1, ZNF91, LRRC8A, MNS1, SH2B3,
DOLPP1, CLUH, PBDC1, SOD1, FIS1, NKX2-8, RCL1, NPM1, NAGPA, SLC39A14, SWAP70, TMEM97, ROGDI, ZNF180, PWWP2B, ENTPD7, SLC39A4, RAB4A, COQ4, STRA13, H2BC1, PHPT1, ZNF701, P3H4, DLEU1,
CPT1C, ABCB9, MRPL14, HSPA5, CKAP4, ZNF777, ZNF586, ZNF441, ARF3, RRAGA, EARS2, SF3B3, TBC1D1, ZNF792, STAU1, DYNC2I2, ZNF383, VPS37B, DHCR24, NACC2, LZTFL1, ATP1B3, SNN, RAB40B, FKBP15,
POLR2E, ACAD9, SNAPC4, STAG2, ZNF823, DNAJB12, ZNF160, NT5DC2, PRXL2B, VAV2, ENDOG, CHPT1, PRMT1, LOC100506558, SRRT, PRKAG2, COLGALT1, MRPL12, ZNF283, MRPL17, PUS7, ZNF573, SLC43A2, NRIP1, MORC4,
RRP1, LOC284950, ATRN, USP6NL, DAD1, ZDHHC9, RNF43, CTPS2, ZNF235, RAD23B, A2M, ZNF468, SH3KBP1, SYNJ2BP, MICALL2, TIMM23, LOC401052, SRM, MAGED1, PLOD1, BRD3OS, SLC25A25, U2AF2, SLC25A10, GTF3C4,
TBX5, TUBG2, COTL1, TEX9, NDUFA8, FAM162A, PRDX1, TRAPPC2L, ANKRD16, DMAC2, CCDC86, DDX54, ABCA11P, OSER1, SEC31A, PMM2, ANAPC15, IFRD2, NAF1, TRMT10C, MYF5, MLEC, FBXW5, HYAL2, GRN,
PGRMC2, LRP6, TTC3, ADCY8, AHCY, TRIM54, WASF1, GPX4, FPGS, SERPINB6, SRSF7, SURF2, NRSN2, SET, VEGFB, MRPL52, TOMM5, NLN, ADA, TSPAN3, SLC25A39, DEF8, PSMB7, ACOX1, C19orf53,
ZNF140, ZNF268, BCL7A, STAC3, METRN, RP9P, CAMTA1, FPGT, NCLN, ARMCX5-GPRASP2, SIMC1, SCFD2, ECSIT, ZNF548, FBXO44, GNA11, RHOBTB3, OR1A1, DPH2, MTAP, ZNF10, PUM3, INSYN2A, ZNF100, ZNF444,
MED25, CCNJL, AP4M1, PLA2G12A, ATP5MC1, MTHFD1, ZFP69, SOCS6, TXNRD3, ZNF134, BRD3, ASB6, CCNE1, CDKN1C, ZNF584, NSMF, GFUS, NUBP2, MAGEB1, STEAP1B, UBAP2, CTPS1, CDK4, SEC16A, ATMIN,
MARCKS, ZNF891, ZNF600, ZNF708, METTL1, ZNF57, ZNF675, LAPTM4B, ZNF668, PDIA3, HYKK, DGAT2, ZNF396, YARS2, WDR90, ZMYND8, ZNF37A, ZNF558, TXNL4A, KIAA0825, TMEM44, EDF1, GOLGA2, ENTR1, RPS23,
HSPA8, ISOC2, KLHL22
